RLF
Homo sapiens, Harmonizome dataset Pathway Commons Protein-Protein Interactions

rearranged L-myc fusion.  (NCBI Entrez Gene Database, 6018)

Link: http://www.ncbi.nlm.nih.gov/gene/6018
Set type: interacting protein
Association: protein-protein associations from low-throughput or high-throughput protein-protein interaction data
Measurement: association by data aggregation

Genes (243):
PPP2CA, H2BC21, ZNF483, CAMTA1, AP4E1, PRPF40A, KCNMA1, POGZ, SGO2, KRT6A, NCOA3, ZNF585A, PML, SLC25A13, KRT16, RANBP2, CNOT1, PCDH1, ZNF45, IGKC, SART1, RESF1, UBC, SUV39H2, CHD8,
HP, RPL26, RIT1, GSN, KPNA4, ZNF568, AHDC1, AHSG, CLK3, ZNF280D, CLCA2, TTN, DGKG, KRT10, GCH1, ZNF462, GRAP2, IGHG1, ZNF620, ZNF829, APOA2, TRIM28, WIZ, SUZ12, ZNF773,
SMARCA2, PPP2CB, DDB1, GCN1, RYR2, TLN2, KPNA3, QTRT2, ITGB5, CDCA8, SUV39H1, MIA2, CFH, CHAF1A, CBX3, CABLES1, SLA2, SCN5A, TRAPPC11, TTPAL, MEIS1, ZNF649, LRPAP1, MIS12, PRSS3,
ALB, ASCC3, CFB, STOM, MAU2, DDB2, HPX, FN1, ZMYM3, OGDH, DHX30, TSLIG3A, ATM, HELZ, CACNA1I, SLC1A5, FGA, SPATA31A7, ZNF324B, MAP7D3, RANBP3, SERPING1, GFAP, RIT2, PRR14,
ARID1B, F2, SH3BP5, RPL26L1, AP1M1, SCAF1, PLAG1, PDZRN4, GJC2, TIAM1, AMPD3, ZNF585B, ADRA1B, APOC2, NLRC4, DMD, MYL4, CHAF1B, INCENP, RANGAP1, OR8D2, KLK3, TSC22D1, ZNF552, NIPBL,
ZNF195, KRT13, DICER1, SLC9A8, NUFIP2, RBBP4, KIAA0232, ZNF566, CNKSR2, MYLK3, SPAST, MCAT, NPHS1, RBBP7, PBXIP1, ZFP1, F7, ZNF569, APOA1, CHKB, CHAMP1, CEP44, PHC3, CROT, PALB2,
OR3A2, SGO1, PCED1B, ACTL6A, ZNF688, EHMT2, GARIN5B, ST13, SORBS3, NSL1, SMARCA4, PMF1, TSR1, SACS, SCAI, RPL5, LRIF1, RBM33, OR2T6, BCL7A, AURKB, CFD, BEND3, EHMT1, ATXN2,
SUMO3, IGDCC4, CST3, ITIH1, IGHG2, GABBR1, CRB1, CDC45, ALPP, DERL1, PF4V1, SENP7, CBX5, ZNF292, JARID2, ZFP82, SUMO2, ZNF24, ADNP, ZNF8, ITGA2, ZNF689, ZNF274, ZNF625, NARF,
LDB3, APOE, KPNA2, PLA2G4F, KRT5, ZNF106, EXOC6, TIMM50, ZNF302, APOA4, PPP2R5A, ZNF518A, ZNF724, ZNF227, AGA, ATXN2L, LAT, KRT9, THRAP3, CDCP1, CBX1, ZNF460, ZNF747, PEG3, KRT1,
NCOR2, ZNF232, APOC3, PDE4B, DCD, APOC1, KRT6B, OBSL1, ZNF764, DSN1, SETX, PPP2R5E, ZNF324, PPBP, ZNF264, TTR, IPO8, KRT14
